vps29
Homo sapiens, Harmonizome dataset GeneRIF Biological Term Annotations

vacuolar protein sorting 29 homolog (S. cerevisiae). This gene belongs to a group of vacuolar protein sorting (VPS) genes that, when functionally impaired, disrupt the efficient delivery of vacuolar hydrolases. The protein encoded by this gene is a component of a large multimeric complex, termed the retromer complex, which is involved in retrograde transport of proteins from endosomes to the trans-Golgi network. This VPS protein may be involved in the formation of the inner shell of the retromer coat for retrograde vesicles leaving the prevacuolar compartment. Alternative splice variants encoding different isoforms and representing non-protein coding transcripts have been found for this gene. [provided by RefSeq, Aug 2013] (NCBI Entrez Gene Database, 51699)

Set type: biological term
Association: gene-biological term associations from literature-supported statements describing functions of genes
Measurement: association by literature curation

Genes (2):
- VPS29 (VPS29 retromer complex component)
- VPS35 (VPS35 retromer complex component)
